microRNA set: positive regulation of apoptotic process (GO:0043065) (part 2 of 2)
Species: Homo sapiens
Database: miEAA, GO Annotations indirect mature

microRNAs, continued:
hsa-miR-6887-5p, hsa-miR-296-3p, hsa-miR-6864-5p, hsa-miR-3684, hsa-miR-513a-5p, hsa-miR-2682-3p, hsa-miR-7108-5p, hsa-miR-4793-5p, hsa-miR-548o-5p, hsa-miR-3926, hsa-miR-4773, hsa-miR-3605-5p, hsa-miR-5194, hsa-miR-432-3p, hsa-miR-661, hsa-miR-4715-3p, hsa-miR-6511b-3p, hsa-miR-1913, hsa-miR-612, hsa-miR-1236-3p, hsa-miR-4433b-3p, hsa-miR-3664-3p, hsa-miR-548c-3p, hsa-miR-506-5p, hsa-miR-4713-5p,
hsa-miR-885-5p, hsa-miR-1301-5p, hsa-miR-5706, hsa-miR-4680-5p, hsa-miR-4653-3p, hsa-miR-6824-3p, hsa-miR-5590-3p, hsa-miR-5681b, hsa-miR-935, hsa-miR-4531, hsa-miR-6749-3p, hsa-miR-4727-3p, hsa-miR-30c-5p, hsa-miR-3157-3p, hsa-miR-221-5p, hsa-miR-4290, hsa-miR-204-5p, hsa-miR-3187-5p, hsa-miR-4726-5p, hsa-miR-3150b-3p, hsa-miR-6819-3p, hsa-miR-3675-5p, hsa-miR-153-3p, hsa-miR-3972, hsa-miR-7975,
hsa-miR-3184-5p, hsa-miR-4690-5p, hsa-miR-191-3p, hsa-miR-570-5p, hsa-miR-6758-5p, hsa-miR-3202, hsa-miR-942-5p, hsa-miR-1289, hsa-miR-6769a-3p, hsa-miR-6846-3p, hsa-miR-6833-3p, hsa-miR-6890-3p, hsa-miR-558, hsa-miR-3714, hsa-miR-6862-3p, hsa-miR-4768-5p, hsa-miR-660-5p, hsa-miR-548h-3p, hsa-miR-4486, hsa-miR-30c-1-3p, hsa-miR-4765, hsa-miR-4723-3p, hsa-miR-4516, hsa-miR-4678, hsa-miR-572,
hsa-miR-6870-3p, hsa-miR-548ar-3p, hsa-miR-4524a-5p, hsa-miR-6881-3p, hsa-miR-6738-3p, hsa-miR-34a-3p, hsa-miR-548b-3p, hsa-miR-491-5p, hsa-miR-548ae-3p, hsa-miR-766-5p, hsa-miR-4649-5p, hsa-miR-184, hsa-miR-567, hsa-miR-5007-3p, hsa-miR-510-5p, hsa-miR-208b-5p, hsa-miR-5700, hsa-miR-1293, hsa-miR-520h, hsa-miR-4478, hsa-miR-143-5p, hsa-miR-496, hsa-miR-4485-5p, hsa-miR-326, hsa-miR-1249-5p,
hsa-miR-185-5p, hsa-miR-5787, hsa-miR-4304, hsa-miR-933, hsa-miR-5691, hsa-miR-1909-5p, hsa-miR-8063, hsa-miR-3144-5p, hsa-miR-4791, hsa-miR-1183, hsa-miR-6830-5p, hsa-miR-3622b-3p, hsa-miR-381-3p, hsa-miR-3150a-3p, hsa-miR-5586-3p, hsa-miR-6745, hsa-miR-106a-3p, hsa-miR-4787-5p, hsa-miR-5682, hsa-miR-1537-5p, hsa-miR-6873-3p, hsa-miR-7153-3p, hsa-miR-6715a-3p, hsa-miR-3065-3p, hsa-miR-4510,
hsa-miR-6773-3p, hsa-miR-4458, hsa-miR-548ao-5p, hsa-miR-199a-5p, hsa-miR-301b-3p, hsa-miR-6771-3p, hsa-miR-4298, hsa-miR-4709-5p, hsa-miR-1909-3p, hsa-miR-34b-3p, hsa-miR-338-3p, hsa-miR-4703-5p, hsa-miR-3976, hsa-miR-6815-5p, hsa-miR-141-5p, hsa-miR-642b-3p, hsa-miR-1193, hsa-miR-7161-3p, hsa-miR-6817-3p, hsa-miR-4519, hsa-miR-548ae-5p, hsa-miR-302f, hsa-miR-6730-5p, hsa-miR-1231, hsa-miR-3187-3p,
hsa-miR-127-3p, hsa-miR-584-5p, hsa-miR-5585-3p, hsa-miR-6842-3p, hsa-miR-639, hsa-miR-92b-3p, hsa-miR-4422, hsa-miR-454-3p, hsa-miR-6741-5p, hsa-miR-7843-5p, hsa-miR-652-3p, hsa-miR-6875-5p, hsa-miR-5000-3p, hsa-miR-4708-3p, hsa-miR-211-5p, hsa-miR-6847-3p, hsa-miR-3614-3p, hsa-miR-1-5p, hsa-miR-6808-5p, hsa-miR-7702, hsa-miR-92a-1-5p, hsa-miR-6823-3p, hsa-miR-4778-5p, hsa-miR-6809-5p, hsa-miR-6880-5p,
hsa-miR-4507, hsa-miR-374a-5p, hsa-miR-6784-3p, hsa-miR-711, hsa-miR-3196, hsa-miR-6742-3p, hsa-miR-7-2-3p, hsa-miR-4452, hsa-miR-6513-5p, hsa-miR-3918, hsa-miR-4696, hsa-miR-892b, hsa-miR-33a-5p, hsa-miR-4428, hsa-miR-4645-3p, hsa-let-7g-3p, hsa-miR-548s, hsa-miR-18b-5p, hsa-miR-8057, hsa-miR-876-5p, hsa-miR-548p, hsa-miR-6082, hsa-miR-548j-3p, hsa-miR-30e-5p, hsa-miR-561-5p,
hsa-miR-451a, hsa-miR-6843-3p, hsa-miR-6889-5p, hsa-miR-5089-5p, hsa-miR-130a-3p, hsa-miR-4790-3p, hsa-miR-548ak, hsa-miR-4742-5p, hsa-miR-6837-3p, hsa-miR-215-3p, hsa-miR-4440, hsa-miR-548au-3p, hsa-miR-524-5p, hsa-miR-515-5p, hsa-miR-29c-3p, hsa-miR-922, hsa-miR-1468-3p, hsa-miR-5088-3p, hsa-miR-371b-3p, hsa-miR-6756-5p, hsa-miR-6824-5p, hsa-miR-548az-3p, hsa-miR-324-5p, hsa-miR-3617-5p, hsa-miR-6726-5p,
hsa-miR-337-3p, hsa-miR-3190-5p, hsa-miR-4457, hsa-miR-133a-5p, hsa-miR-3689f, hsa-miR-3612, hsa-miR-3185, hsa-miR-5196-5p, hsa-miR-155-5p, hsa-miR-4468, hsa-miR-302c-3p, hsa-miR-557, hsa-miR-4712-5p, hsa-miR-6789-5p, hsa-miR-203a-3p, hsa-miR-200b-3p, hsa-miR-378j, hsa-miR-508-5p, hsa-miR-6829-3p, hsa-miR-5003-5p, hsa-miR-328-3p, hsa-let-7e-5p, hsa-miR-3689b-3p, hsa-miR-4664-5p, hsa-miR-620,
hsa-miR-320e, hsa-miR-520c-5p, hsa-miR-5093, hsa-miR-3942-3p, hsa-miR-548e-5p, hsa-miR-4445-5p, hsa-miR-4750-3p, hsa-miR-7151-3p, hsa-miR-218-2-3p, hsa-miR-520d-5p, hsa-miR-548aq-5p, hsa-miR-766-3p, hsa-miR-4659b-3p, hsa-miR-373-3p, hsa-miR-378c, hsa-miR-4667-3p, hsa-miR-3192-5p, hsa-miR-4432, hsa-miR-6740-5p, hsa-miR-139-5p, hsa-miR-205-3p, hsa-miR-4506, hsa-miR-1972, hsa-miR-107, hsa-miR-548ag,
hsa-miR-4433a-3p, hsa-miR-4277, hsa-miR-519a-3p, hsa-miR-4706, hsa-miR-193a-3p, hsa-miR-6765-3p, hsa-miR-1914-3p, hsa-miR-21-5p, hsa-miR-873-5p, hsa-miR-657, hsa-miR-4640-3p, hsa-miR-6515-5p, hsa-miR-6809-3p, hsa-miR-555, hsa-miR-3153, hsa-miR-6747-5p, hsa-miR-3943, hsa-miR-6830-3p, hsa-miR-6789-3p, hsa-miR-3921, hsa-miR-6509-3p, hsa-miR-4790-5p, hsa-miR-1275, hsa-miR-631, hsa-miR-1246,
hsa-miR-4474-3p, hsa-miR-1228-3p, hsa-miR-520c-3p, hsa-miR-4789-5p, hsa-miR-4747-3p, hsa-miR-4328, hsa-miR-138-2-3p, hsa-miR-5002-5p, hsa-miR-548ap-5p, hsa-miR-328-5p, hsa-miR-4287, hsa-miR-7977, hsa-miR-550b-2-5p, hsa-miR-7114-3p, hsa-miR-494-3p, hsa-miR-1185-1-3p, hsa-miR-7155-5p, hsa-miR-4529-5p, hsa-miR-6792-3p, hsa-miR-6845-3p, hsa-miR-101-3p, hsa-miR-581, hsa-miR-3161, hsa-miR-3667-3p, hsa-miR-495-3p,
hsa-miR-6811-3p, hsa-miR-4446-5p, hsa-miR-665, hsa-miR-500a-5p, hsa-miR-361-3p, hsa-miR-203b-3p, hsa-miR-6836-3p, hsa-miR-411-5p, hsa-miR-4493, hsa-miR-4310, hsa-miR-3929, hsa-miR-6130, hsa-miR-770-5p, hsa-miR-6800-3p, hsa-miR-5690, hsa-miR-3183, hsa-miR-548w, hsa-miR-4423-5p, hsa-miR-106a-5p, hsa-miR-8070, hsa-miR-6755-5p, hsa-miR-1279, hsa-miR-520e-3p, hsa-miR-5195-3p, hsa-miR-4528,
hsa-miR-4283, hsa-miR-6737-5p, hsa-miR-3974, hsa-miR-26a-5p, hsa-miR-920, hsa-miR-2392, hsa-miR-3913-3p, hsa-miR-539-5p, hsa-miR-1827, hsa-miR-658, hsa-miR-5088-5p, hsa-miR-30a-3p, hsa-miR-582-3p, hsa-miR-181a-2-3p, hsa-miR-34a-5p, hsa-miR-6825-5p, hsa-miR-664a-3p, hsa-miR-4799-3p, hsa-miR-15b-5p, hsa-miR-8080, hsa-miR-7161-5p, hsa-miR-509-3p, hsa-miR-6827-5p, hsa-miR-6754-3p, hsa-miR-7152-3p,
hsa-miR-130a-5p, hsa-miR-1226-3p, hsa-miR-450b-3p, hsa-miR-4316, hsa-miR-195-3p, hsa-miR-139-3p, hsa-miR-188-3p, hsa-miR-203a-5p, hsa-miR-518e-5p, hsa-miR-1207-5p, hsa-miR-92a-2-5p, hsa-miR-539-3p, hsa-miR-642a-3p, hsa-miR-4691-5p, hsa-miR-6715b-5p, hsa-miR-384, hsa-miR-3688-5p, hsa-miR-5587-3p, hsa-miR-3158-5p, hsa-miR-4677-5p, hsa-miR-1292-3p, hsa-miR-10b-5p, hsa-miR-590-5p, hsa-miR-3651, hsa-miR-1252-5p,
hsa-miR-3925-3p, hsa-miR-633, hsa-miR-493-5p, hsa-miR-655-5p, hsa-miR-562, hsa-miR-135b-5p, hsa-miR-3621, hsa-miR-875-5p, hsa-miR-4695-5p, hsa-miR-302b-3p, hsa-miR-1180-5p, hsa-miR-497-3p, hsa-miR-6511a-3p, hsa-miR-370-5p, hsa-miR-4448, hsa-miR-3198, hsa-miR-98-3p, hsa-miR-519d-5p, hsa-miR-208b-3p, hsa-miR-4716-5p, hsa-miR-6504-5p, hsa-miR-21-3p, hsa-miR-4774-3p, hsa-miR-299-5p, hsa-miR-147a,
hsa-miR-28-3p, hsa-miR-3118, hsa-miR-7107-5p, hsa-miR-374c-3p, hsa-miR-193a-5p, hsa-miR-3975, hsa-miR-940, hsa-miR-3117-5p, hsa-miR-2114-3p, hsa-miR-4483, hsa-miR-6849-5p, hsa-miR-378i, hsa-miR-196a-3p, hsa-miR-4786-3p, hsa-miR-4524b-5p, hsa-miR-186-3p, hsa-miR-6848-5p, hsa-miR-4450, hsa-miR-6500-3p, hsa-miR-33b-3p, hsa-miR-1233-5p, hsa-miR-650, hsa-miR-8069, hsa-miR-5582-5p, hsa-miR-4323,
hsa-miR-7110-5p, hsa-miR-6825-3p, hsa-miR-548b-5p, hsa-miR-29b-1-5p, hsa-miR-378d, hsa-miR-4470, hsa-miR-6766-5p, hsa-miR-6785-5p, hsa-miR-5008-5p, hsa-miR-6736-5p, hsa-miR-4661-3p, hsa-miR-7154-5p, hsa-miR-6750-3p, hsa-miR-93-3p, hsa-miR-3654, hsa-miR-345-3p, hsa-miR-3677-5p, hsa-miR-519e-3p, hsa-miR-32-5p, hsa-miR-4255, hsa-miR-2276-3p, hsa-miR-103a-3p, hsa-miR-5680, hsa-miR-8087, hsa-miR-1301-3p,
hsa-miR-4685-5p, hsa-miR-24-3p, hsa-miR-125a-3p, hsa-miR-148b-3p, hsa-miR-1237-5p, hsa-miR-4697-5p, hsa-miR-16-2-3p, hsa-miR-4762-3p, hsa-miR-4306, hsa-miR-6816-5p, hsa-miR-450a-1-3p, hsa-miR-15b-3p, hsa-miR-182-5p, hsa-miR-545-3p, hsa-miR-548d-5p, hsa-miR-5089-3p, hsa-miR-6512-5p, hsa-miR-6766-3p, hsa-miR-6887-3p, hsa-miR-217-5p, hsa-miR-4475, hsa-miR-485-5p, hsa-miR-6833-5p, hsa-miR-4309, hsa-miR-3165,
hsa-miR-514a-5p, hsa-miR-409-3p, hsa-miR-3689e, hsa-miR-1304-5p, hsa-miR-5011-5p, hsa-miR-4681, hsa-miR-3661, hsa-miR-2355-3p, hsa-miR-4722-3p, hsa-miR-1292-5p, hsa-miR-6856-5p, hsa-miR-623, hsa-miR-298, hsa-miR-4724-5p, hsa-let-7a-5p, hsa-miR-491-3p, hsa-miR-20b-5p, hsa-miR-4999-3p, hsa-miR-4735-3p, hsa-miR-1253, hsa-miR-4635, hsa-miR-548aj-5p, hsa-miR-4425, hsa-miR-5188, hsa-miR-6748-5p,
hsa-miR-3154, hsa-miR-17-5p, hsa-miR-28-5p, hsa-miR-342-3p, hsa-miR-302a-5p, hsa-miR-3170, hsa-miR-767-3p, hsa-miR-4688, hsa-miR-592, hsa-miR-122b-5p, hsa-miR-3065-5p, hsa-miR-4438, hsa-let-7f-2-3p, hsa-miR-6876-3p, hsa-miR-6837-5p, hsa-miR-4666a-3p, hsa-miR-7160-5p, hsa-miR-15a-3p, hsa-miR-216b-3p, hsa-miR-144-3p, hsa-miR-7106-5p, hsa-miR-5685, hsa-miR-4749-3p, hsa-miR-518d-3p, hsa-miR-4632-5p,
hsa-miR-27a-5p, hsa-miR-548ay-5p, hsa-miR-1248, hsa-miR-4738-3p, hsa-miR-4311, hsa-miR-1267, hsa-miR-216a-3p, hsa-miR-4280, hsa-miR-6769b-3p, hsa-miR-1285-3p, hsa-miR-507, hsa-miR-7108-3p, hsa-miR-5001-5p, hsa-miR-6516-3p, hsa-miR-151a-5p, hsa-miR-5087, hsa-miR-1245a, hsa-miR-6842-5p, hsa-miR-520g-3p, hsa-miR-4751, hsa-miR-6756-3p, hsa-miR-499a-3p, hsa-miR-6801-3p, hsa-miR-4797-5p, hsa-miR-3692-5p,
hsa-miR-6779-3p, hsa-miR-8076, hsa-miR-5697, hsa-miR-501-5p, hsa-miR-6801-5p, hsa-miR-99a-5p, hsa-miR-7849-3p, hsa-miR-4699-3p, hsa-miR-372-3p, hsa-miR-223-5p, hsa-miR-519a-5p, hsa-miR-7158-3p, hsa-miR-578, hsa-miR-6133, hsa-miR-6732-5p, hsa-miR-8054, hsa-miR-211-3p, hsa-miR-92a-3p, hsa-miR-6810-5p, hsa-miR-3176, hsa-miR-378f, hsa-miR-5572, hsa-miR-4499, hsa-miR-7703, hsa-miR-519e-5p,
hsa-miR-3689b-5p, hsa-miR-6791-5p, hsa-miR-452-5p, hsa-miR-6871-5p, hsa-miR-3934-5p, hsa-miR-1271-5p, hsa-miR-6126, hsa-miR-6790-3p, hsa-miR-3927-5p, hsa-miR-6865-3p, hsa-miR-4786-5p, hsa-miR-1229-3p, hsa-miR-548ba, hsa-miR-7846-3p, hsa-miR-4671-3p, hsa-miR-130b-3p, hsa-miR-146a-3p, hsa-miR-6781-3p, hsa-miR-6129, hsa-miR-569, hsa-miR-5189-5p, hsa-miR-1182, hsa-miR-6892-5p, hsa-miR-4505, hsa-miR-346,
hsa-miR-7-1-3p, hsa-miR-3922-3p, hsa-miR-214-5p, hsa-miR-4744, hsa-miR-4294, hsa-miR-3127-3p, hsa-miR-1260a, hsa-miR-649, hsa-miR-4670-3p, hsa-miR-199b-5p, hsa-miR-187-3p, hsa-miR-6867-5p, hsa-miR-6870-5p, hsa-miR-378h, hsa-miR-15a-5p, hsa-miR-6072, hsa-miR-596, hsa-miR-548am-5p, hsa-let-7c-5p, hsa-miR-216b-5p, hsa-miR-4317, hsa-miR-3180, hsa-miR-4779, hsa-miR-548c-5p, hsa-miR-4251,
hsa-miR-3131, hsa-miR-4312, hsa-miR-6743-5p, hsa-miR-556-5p, hsa-miR-3121-5p, hsa-miR-3136-5p, hsa-miR-3907, hsa-miR-4648, hsa-miR-4799-5p, hsa-miR-4738-5p, hsa-miR-219b-3p, hsa-miR-3168, hsa-miR-6835-5p, hsa-miR-3680-5p, hsa-miR-1307-3p, hsa-miR-4757-5p, hsa-miR-330-5p, hsa-miR-302d-3p, hsa-miR-548a-5p, hsa-miR-6733-5p, hsa-miR-4319, hsa-miR-502-5p, hsa-miR-1976, hsa-miR-4755-3p, hsa-miR-500b-3p,
hsa-miR-5587-5p, hsa-miR-519c-5p, hsa-miR-151a-3p, hsa-miR-3686, hsa-miR-4435, hsa-miR-4327, hsa-miR-1290, hsa-miR-1303, hsa-miR-6780b-3p, hsa-miR-3919, hsa-miR-5190, hsa-miR-197-3p, hsa-miR-371b-5p, hsa-miR-653-5p, hsa-miR-4288, hsa-miR-6792-5p, hsa-miR-6879-5p, hsa-miR-630, hsa-miR-18a-3p, hsa-miR-1296-3p, hsa-miR-6894-5p, hsa-miR-4733-3p, hsa-miR-4656, hsa-miR-4710, hsa-miR-509-3-5p,
hsa-miR-629-5p, hsa-miR-6734-3p, hsa-miR-23b-3p, hsa-miR-4717-5p, hsa-miR-378b, hsa-miR-3613-3p, hsa-miR-651-5p, hsa-miR-137-3p, hsa-miR-1914-5p, hsa-miR-1470, hsa-miR-505-3p, hsa-miR-4300, hsa-miR-6805-5p, hsa-miR-4760-3p, hsa-miR-3666, hsa-miR-6875-3p, hsa-miR-1915-3p, hsa-miR-1277-5p, hsa-miR-5010-3p, hsa-miR-3064-3p, hsa-let-7f-5p, hsa-miR-379-3p, hsa-miR-3609, hsa-miR-377-5p, hsa-miR-518a-5p,
hsa-miR-103a-2-5p, hsa-miR-6760-5p, hsa-miR-4798-3p, hsa-miR-377-3p, hsa-miR-6797-3p, hsa-miR-548j-5p, hsa-miR-3940-5p, hsa-miR-6752-3p, hsa-miR-4325, hsa-miR-6757-3p, hsa-miR-95-5p, hsa-miR-4272, hsa-miR-6885-5p, hsa-miR-5591-3p, hsa-miR-6753-5p, hsa-miR-1287-3p, hsa-miR-3978, hsa-miR-744-3p, hsa-miR-548e-3p, hsa-miR-544b, hsa-miR-4639-5p, hsa-miR-4782-5p, hsa-miR-152-3p, hsa-miR-484, hsa-miR-4269,
hsa-miR-5571-5p, hsa-miR-7515, hsa-miR-6889-3p, hsa-miR-4783-5p, hsa-miR-25-5p, hsa-miR-187-5p, hsa-miR-16-5p, hsa-miR-224-3p, hsa-miR-2467-5p, hsa-miR-5192, hsa-miR-1251-5p, hsa-miR-5003-3p, hsa-miR-1296-5p, hsa-miR-218-5p, hsa-miR-653-3p, hsa-miR-6798-5p, hsa-miR-3133, hsa-miR-3688-3p, hsa-miR-5702, hsa-miR-489-3p, hsa-miR-4777-3p, hsa-miR-4676-5p, hsa-miR-761, hsa-miR-373-5p, hsa-miR-3682-5p,
hsa-miR-1295b-3p, hsa-miR-320d, hsa-miR-563, hsa-miR-29b-3p, hsa-miR-9-5p, hsa-miR-3180-3p, hsa-miR-671-5p, hsa-miR-7113-5p, hsa-miR-125b-2-3p, hsa-miR-335-5p, hsa-miR-5701, hsa-miR-6769b-5p, hsa-miR-6769a-5p, hsa-miR-483-3p, hsa-miR-6860, hsa-miR-191-5p, hsa-miR-4454, hsa-miR-769-5p, hsa-miR-339-3p, hsa-miR-5584-5p, hsa-miR-522-3p, hsa-miR-488-5p, hsa-miR-433-5p, hsa-miR-6776-3p, hsa-miR-6839-5p,
hsa-let-7a-3p, hsa-miR-7109-3p, hsa-miR-5009-3p, hsa-miR-548u, hsa-miR-8085, hsa-miR-4743-5p, hsa-miR-527, hsa-miR-148a-3p, hsa-miR-708-3p, hsa-miR-1262, hsa-miR-98-5p, hsa-miR-331-5p, hsa-miR-375-3p, hsa-miR-5197-5p, hsa-miR-132-5p, hsa-let-7a-2-3p, hsa-miR-3144-3p, hsa-miR-335-3p, hsa-miR-433-3p, hsa-miR-488-3p, hsa-miR-5193, hsa-miR-183-3p, hsa-miR-3199, hsa-miR-2276-5p, hsa-miR-3194-3p,
hsa-miR-575, hsa-miR-1256, hsa-miR-1185-5p, hsa-miR-6754-5p, hsa-miR-545-5p, hsa-miR-23c, hsa-miR-508-3p, hsa-miR-762, hsa-miR-548z, hsa-miR-1224-3p, hsa-miR-888-3p, hsa-miR-146b-5p, hsa-miR-155-3p, hsa-miR-1321, hsa-miR-765, hsa-miR-6770-5p, hsa-miR-6722-3p, hsa-miR-6807-5p, hsa-miR-648, hsa-miR-6865-5p, hsa-miR-1225-3p, hsa-miR-6762-5p, hsa-miR-6873-5p, hsa-miR-193b-5p, hsa-miR-593-3p,
hsa-miR-7855-5p, hsa-miR-8071, hsa-miR-33b-5p, hsa-miR-4680-3p, hsa-miR-548ax, hsa-miR-1180-3p, hsa-miR-4302, hsa-miR-6876-5p, hsa-miR-6780a-5p, hsa-miR-3913-5p, hsa-miR-589-5p, hsa-miR-210-5p, hsa-miR-758-5p, hsa-miR-3122, hsa-miR-2115-3p, hsa-miR-4282, hsa-miR-670-3p, hsa-miR-582-5p, hsa-miR-8068, hsa-miR-6516-5p, hsa-miR-1298-5p, hsa-miR-4436b-3p, hsa-miR-505-5p, hsa-miR-1306-5p, hsa-miR-4745-5p,
hsa-miR-3125, hsa-miR-4776-3p, hsa-miR-378a-3p, hsa-miR-548a-3p, hsa-miR-3922-5p, hsa-miR-4653-5p, hsa-miR-4473, hsa-miR-363-3p, hsa-miR-27b-3p, hsa-miR-1234-3p, hsa-miR-548an, hsa-miR-1270, hsa-miR-512-5p, hsa-miR-362-3p, hsa-miR-519c-3p, hsa-miR-573, hsa-miR-3126-5p, hsa-miR-1343-5p, hsa-miR-656-5p, hsa-miR-7157-3p, hsa-miR-4500, hsa-miR-3977, hsa-miR-655-3p, hsa-miR-186-5p, hsa-miR-3145-5p,
hsa-miR-921, hsa-miR-4525, hsa-miR-1264, hsa-miR-6829-5p, hsa-miR-412-3p, hsa-miR-6853-5p, hsa-miR-518c-3p, hsa-miR-3529-3p, hsa-miR-4769-5p, hsa-miR-205-5p, hsa-miR-6802-5p, hsa-miR-133a-3p, hsa-miR-223-3p, hsa-miR-4650-3p, hsa-miR-548as-5p, hsa-miR-6499-3p, hsa-miR-4307, hsa-miR-301a-3p, hsa-miR-320c, hsa-miR-3658, hsa-miR-1287-5p, hsa-miR-3606-5p, hsa-miR-519b-3p, hsa-miR-3659, hsa-miR-1910-5p,
hsa-miR-4708-5p, hsa-miR-3173-3p, hsa-miR-183-5p, hsa-miR-6795-3p, hsa-miR-8055, hsa-miR-1323, hsa-miR-6879-3p, hsa-miR-568, hsa-miR-26a-1-3p, hsa-miR-8075, hsa-miR-6826-3p, hsa-miR-92b-5p, hsa-miR-125b-5p, hsa-miR-6888-3p, hsa-miR-4784, hsa-miR-154-5p, hsa-miR-6818-5p, hsa-miR-4256, hsa-miR-23a-5p, hsa-miR-4650-5p, hsa-miR-643, hsa-miR-6859-5p, hsa-miR-1324, hsa-miR-132-3p
